Organism: Mus musculus
Source: Enrichr library MGI Mammalian Phenotype Level 4 2024
Set type: genes associated with a phenotype
Resource: http://www.informatics.jax.org/

Genes (38):
- Cox7a2l (cytochrome c oxidase subunit 7A2 like)
- Lamp2 (lysosomal-associated membrane protein 2)
- Gyg1 (glycogenin 1)
- Ckm (creatine kinase, muscle)
- Ucp3 (uncoupling protein 3 (mitochondrial, proton carrier))
- Slc25a12 (solute carrier family 25 (mitochondrial carrier, Aralar), member 12)
- Bcs1l (BCS1 homolog, ubiquinol-cytochrome c reductase complex chaperone)
- Jmjd8 (jumonji domain containing 8)
- Txnip (thioredoxin interacting protein)
- Cavin3 (caveolae associated 3)
- Cycs (cytochrome c, somatic)
- Bscl2 (BSCL2 lipid droplet biogenesis associated, seipin)
- Ppargc1a (peroxisome proliferative activated receptor, gamma, coactivator 1 alpha)
- Dnm1l (dynamin 1-like)
- Npl (N-acetylneuraminate pyruvate lyase)
- Pten (phosphatase and tensin homolog)
- Ucp2 (uncoupling protein 2 (mitochondrial, proton carrier))
- Them5 (thioesterase superfamily member 5)
- Acadvl (acyl-Coenzyme A dehydrogenase, very long chain)
- Sirt1 (sirtuin 1)
- Pink1 (PTEN induced putative kinase 1)
- Aldh2 (aldehyde dehydrogenase 2, mitochondrial)
- Cav1 (caveolin 1, caveolae protein)
- Txn2 (thioredoxin 2)
- Hspb8 (heat shock protein family B (small) member 8)
- Sirt3 (sirtuin 3)
- Dusp1 (dual specificity phosphatase 1)
- mt-Nd6 (NADH dehydrogenase 6, mitochondrial)
- Park7 (Parkinson disease (autosomal recessive, early onset) 7)
- mt-Nd2 (NADH dehydrogenase 2, mitochondrial)
- Esrra (estrogen related receptor, alpha)
- Pdss2 (prenyl (solanesyl) diphosphate synthase, subunit 2)
- Cers6 (ceramide synthase 6)
- Hspb2 (heat shock protein family B (small) member 2)
- Cox7a1 (cytochrome c oxidase subunit 7A1)
- Clpp (caseinolytic mitochondrial matrix peptidase proteolytic subunit)
- Il2 (interleukin 2)
- Prdx5 (peroxiredoxin 5)

Gene list: Abnormal Cellular Respiration MP:0010954
